Organism: Schizosaccharomyces pombe
Source: Gene Ontology annotations
Aspect: biological process
Evidence codes: IMP mutant phenotype

Genes annotated directly (4):
- mfm1 (M-factor precursor Mfm1): involved in, IMP PMID:8196631
- map2 (P-factor pheromone Map2): involved in, IMP PMID:8196631
- mfm3 (M-factor precursor Mfm3): involved in, IMP PMID:8196631
- mfm2 (M-factor precursor Mfm2): involved in, IMP PMID:8196631

GO term: cell-cell signaling
Any process that mediates the transfer of information from one cell to another. This process includes signal transduction in the receiving cell and, where applicable, release of a ligand and any processes that actively facilitate its transport and presentation to the receiving cell. Examples include signaling via soluble ligands, via cell adhesion molecules and via gap junctions.
Identifier: GO:0007267
Synonyms: cell-cell signalling
Parent terms: is a cell communication; is a signaling
